Organism: Rattus norvegicus
Source: Reactome, Enrichment Map gene sets
Note: members projected from human orthologs

Genes (21):
Fgf1, Fgf10, Fgf17, Fgf2, Fgf20, Fgf22, Fgf23, Fgf3, Fgf4, Fgf5, Fgf6, Fgf8, Fgf9, Fgfr1, Grb2, Hras, Kl, Kras, Nras, Shc1, Sos1

Pathway: SHC-mediated cascade:FGFR1
Identifier: R-RNO-5654688.1
